microRNA set: RP1-151F17.1
Species: Homo sapiens
Database: miEAA, NPInter precursor

microRNAs (3):
- hsa-mir-6766
- hsa-mir-148b
- hsa-mir-148a
